microRNA set: Rarb
Species: Mus musculus
Database: miEAA, miRTarBase mature

microRNAs (2):
mmu-miR-1a-3p mmu-miR-206-3p
